GO0048599 oocyte development
Rattus norvegicus, miEAA, miRWalk GO mature

microRNAs (4):
- rno-miR-1-3p
- rno-miR-16-5p
- rno-miR-15b-5p
- rno-miR-34a-5p
